# glycoprotein Ib-IX-V complex

Organism: Mus musculus
Source: Gene Ontology annotations
Aspect: cellular component
Evidence codes: IBA biological aspect of ancestor; IEA electronic annotation; ISO sequence orthology; NAS non-traceable author statement

A transmembrane signaling receptor complex found exclusively on platelets. Involved in haemostasis and thrombosis where it aids blood coagulation.

Genes annotated directly (5):
- Gp5 (glycoprotein 5 platelet): part of, NAS PMID:23336709; IBA; ISO
- Gp1ba (glycoprotein 1b, alpha polypeptide): part of, NAS PMID:23336709; IEA; ISO
- Gp1bb (glycoprotein Ib, beta polypeptide): part of, NAS PMID:23336709; IEA; ISO
- Gp9 (glycoprotein 9 platelet): part of, NAS PMID:23336709; IEA; ISO
- Flna (filamin, alpha): part of, NAS PMID:23336709

Identifier: GO:1990779
Synonyms: CD42; GPIb-IX-V complex; GPIb-V-IX complex
Parent terms: is a glycoprotein complex; is a plasma membrane signaling receptor complex
